# positive regulation of translational termination

Organism: Caenorhabditis elegans
Source: Gene Ontology annotations
Aspect: biological process
Evidence codes: IBA biological aspect of ancestor

Any process that activates or increases the frequency, rate or extent of translational termination.

Genes annotated directly (1):
- jmjd-4 (Jumonji domain-containing protein 4): involved in, IBA

Identifier: GO:0045905
Synonyms: up regulation of translational termination; up-regulation of translational termination; upregulation of translational termination
Parent terms: is a regulation of translational termination; is a positive regulation of protein-containing complex disassembly; is a positive regulation of translation
Regulates: positively regulates translational termination
